Organism: Homo sapiens
Source: Rat Genome Database disease ontology annotations
Evidence codes: EXP inferred from experiment; IAGP association of genotype and phenotype

Genes annotated directly (1):
- GH1 (growth hormone 1): EXP from CTD; IAGP from ClinVar; IAGP from OMIM; 3 more

Disease: Kowarski Syndrome
Identifier: DOID:9003177
Synonyms: BIODEFECTIVE GROWTH HORMONE; Nanism due to growth hormone qualitative anomaly; Pituitary dwarfism 4; Pituitary dwarfism with normal immunoreactive growth hormone; Pituitary Dwarfism With Normal Immunoreactive Growth Hormone And Low Somatomedin
Parent terms: is a isolated growth hormone deficiency; is a syndrome
